Disease: hyperlipoproteinemia type III
Species: Mus musculus
Database: Alliance of Genome Resources disease annotations
Description: A familial hyperlipidemia that has material basis in by homozygous, compound heterozygous, or heterozygous mutation in the APOE gene on chromosome 19q13.
Identifier: DOID:3145
Synonyms: apolipoprotein E, deficiency or defect of; carbohydrate induced hyperlipemia; Dysbetalipoproteinemia; DYSBETALIPOPROTEINEMIA DUE TO DEFECT IN APOLIPOPROTEIN E-d; Familial Dysbetalipoproteinemia; familial hypercholesterolaemia with hyperlipaemia
Parent terms: is a Apolipoprotein E, Deficiency or Defect of; is a Hyperlipoproteinemias
Evidence codes: IEA electronic annotation

Associated genes (2):
- Apoc3 (apolipoprotein C-III): implicated via orthology, IEA based on APOC3 (Hsa)
- Apoe (apolipoprotein E): implicated via orthology, IEA based on APOE (Hsa)
